pyrimidine nucleoside salvage (GO:0043097)
Homo sapiens, miEAA, GO Annotations indirect mature

microRNAs (1):
hsa-miR-335-5p
